Phenotype: abnormal retrotympanic process morphology
Species: Mus musculus
Database: Mouse Genome Informatics, Mammalian Phenotype annotations of single-gene genotypes
Description: any structural anomaly of the posterior extension of the squamosal bone that lies just above the incus
Identifier: MP:0030119
Synonyms: retrotympanic process malformation
Parent terms: is a abnormal temporal bone squamous part morphology
Child terms with annotated genes: absent retrotympanic process (1)

Genes whose perturbation gives this phenotype (4):
- Fgfr1 (fibroblast growth factor receptor 1): Fgfr1<tm2Jrt>/Fgfr1<tm2Jrt> PMID:12514106
- Foxi3 (forkhead box I3): Foxi3<em1Ybz>/Foxi3<em1Ybz> PMID:37041148
- Hmx1 (H6 homeobox 1): Hmx1<dmbo>/Hmx1<dmbo> PMID:19379485
- Hoxa2 (homeobox A2): Hoxa2<tm1Ipc>/Hoxa2<tm1Ipc> PMID:7903601; Hoxa2<tm1Grid>/Hoxa2<+> PMID:11578867

Further genes annotated to more specific terms (1):
Bmper
